# cerebellar Purkinje cell layer formation

Organism: Sus scrofa
Source: Gene Ontology annotations
Aspect: biological process
Evidence codes: IEA electronic annotation

The process that gives rise to the cerebellar Purkinje cell layer. This process pertains to the initial formation of a structure from unspecified parts. The Purkinje cell layer lies just underneath the molecular layer of the cerebellar cortex. It contains the neuronal cell bodies of the Purkinje cells that are arranged side by side in a single layer. Candelabrum interneurons are vertically oriented between the Purkinje cells. Purkinje neurons are inhibitory and provide the output of the cerebellar cortex through axons that project into the white matter. Extensive dendritic trees from the Purkinje cells extend upward in a single plane into the molecular layer where they synapse with parallel fibers of granule cells.

Genes annotated directly (1):
- WHRN (whirlin): involved in, IEA

Further genes annotated to more specific terms (2):
CEND1, FAIM2

Identifier: GO:0021694
Parent terms: is a anatomical structure formation involved in morphogenesis; part of cerebellar Purkinje cell layer morphogenesis; part of cerebellar cortex formation
Child terms with annotated genes: cerebellar Purkinje cell differentiation (2)
